euchromatin binding
Candida albicans SC5314, Gene Ontology annotations

Binding to euchromatin, a dispersed and relatively uncompacted form of chromatin.

Identifier: GO:1990188
Parent terms: is a chromatin binding
Aspect: molecular function
Evidence codes: IEA electronic annotation

Genes annotated directly (1):
- NUP85 (Nup85p): enables, IEA
